Gene set: BL3256 (EIF4ENIF1)
Species: Homo sapiens
Database: Harmonizome dataset NURSA Protein Complexes
Set type: protein complex
Association: protein-protein complex associations by identification of protein in complex recovered using IP-MS
Measurement: protein complex by immuno-precipitation followed by mass spectrometry

Genes (94):
ACTG1, ACTG2, ACTL6A, AHNAK, ARHGAP24, BCL7B, CCAR2, CDK5RAP2, CLSTN1, CPD, DARS1, DCD, DDX17, DERA, DLGAP3, DNAH5, DSG1, DSP, EEF1A1, EEF1A2, EEF1G, EIF3E, EIF4A2, EIF4ENIF1, EPRS1,
EXOSC10, EXOSC2, FLACC1, FLG2, GATAD2B, HNRNPH1, HNRNPK, HNRNPU, HRNR, HSP90AA1, HSP90AB1, HSPA1B, HSPA2, HSPA5, HSPA6, HSPA8, HSPB1, IARS1, KATNAL2, KIF2C, KNSTRN, LMNA, LYZ, MAD1L1, MAGED2,
MKI67, MMP20, MYH14, NACC1, NDRG1, NFKBIE, NOLC1, NUCLEOLIN, NUMA1, PCBP2, PLOD3, POLDIP3, PPP1R14A, PTBP1, PTPRQ, RARS1, REL, RFC3, RPL7, RPLP0, RPS3, RUVBL2, SMARCC2, SOAT1, SP1,
SPAG5, SPATA31E1, SYNE1, TAF10, TARDBP, TOP2A, TOP2B, TRIM28, TUBA1C, TUBA3E, TUBA4A, TUBB, TUBB2A, TUBB4B, TUBB6, UBA52, UBQLN4, VIM, WNT2B
